SLC5A11 (Homo sapiens): relations recorded in curated interaction databases

SLC5A11 interacts with BRPF3 (BioGRID) [PMID 31753913]; CBLN4 (BioGRID) [PMID 33961781]; KPNA3 (IntAct/BioGRID) [PMID 25416956, 25910212]; LINGO1 (IntAct/BioGRID) [PMID 28514442, 33961781]; SPTAN1 (IntAct/BioGRID) [PMID 30021884].